Relations of Homo sapiens COG2 in curated interaction databases, through Pathway Commons

COG2 interacts with ALOX5 (IntAct/BioGRID) [PMID 28514442, 33961781]; AMY1A (BioGRID) [PMID 33961781]; AMY1B (BioGRID) [PMID 33961781]; AMY1C (BioGRID) [PMID 33961781]; APLNR (IntAct/BioGRID) [PMID 28514442, 33961781]; ARSF (BioGRID) [PMID 33961781]; ATP6V1A (BioGRID) [PMID 26344197]; BPIFA2 (BioGRID) [PMID 33961781]; BSG (IntAct/BioGRID) [PMID 26186194, 28514442, 33961781]; C3orf18 (BioGRID) [PMID 33961781]; C6orf58 (BioGRID) [PMID 33961781]; C9orf78 (BioGRID) [PMID 35241646]; CA14 (IntAct/BioGRID) [PMID 26186194, 28514442, 33961781]; CD274 (IntAct/BioGRID) [PMID 26186194, 28514442, 33961781]; CD40 (BioGRID) [PMID 33961781]; CDR2 (BioGRID) [PMID 33961781]; CEP68 (IntAct/BioGRID) [PMID 32296183]; CFTR (IntAct) [PMID 36012204]; CHRM4 (IntAct/BioGRID) [PMID 28514442, 33961781]; CLEC16A (BioGRID) [PMID 36538041]; COG1 (BioGRID/HPRD) [PMID 11980916, 22939629, 26344197, 33961781, 35831314]; COG3 (IntAct/BioGRID/HPRD) [PMID 11929878, 11980916, 22939629, 26186194, 26344197, 28514442 and 2 more]; COG4 (IntAct/BioGRID/HPRD) [PMID 11980916, 15047703, 26344197, 33961781, 35831314]; COG5 (IntAct/BioGRID/HPRD) [PMID 11980916, 22939629, 26344197, 28514442, 33961781, 35831314]; COG6 (IntAct/BioGRID/HPRD) [PMID 11980916, 22939629, 26344197, 28514442, 33961781, 35831314].
COG2 interacts with COG7 (BioGRID/HPRD) [PMID 11980916, 22939629, 26344197, 33961781, 35831314]; COG8 (BioGRID/HPRD) [PMID 11980916, 22939629, 26344197, 33961781, 35831314]; COMMD8 (IntAct/BioGRID) [PMID 28514442, 33961781]; COMTD1 (BioGRID) [PMID 26186194, 33961781]; CORO1C (BioGRID) [PMID 35831314]; CST2 (BioGRID) [PMID 33961781]; CST4 (BioGRID) [PMID 33961781]; CYB5B (BioGRID) [PMID 33961781]; DUSP16 (BioGRID) [PMID 33961781]; EBAG9 (BioGRID) [PMID 34079125]; EFNA4 (BioGRID) [PMID 33961781]; FAM234A (BioGRID) [PMID 33961781]; FBXL17 (BioGRID) [PMID 31560077]; FPR1 (BioGRID) [PMID 33961781]; GPR17 (BioGRID) [PMID 33961781]; GPR182 (BioGRID) [PMID 33961781]; GPR45 (BioGRID) [PMID 33961781]; HNRNPD (IntAct/BioGRID) [PMID 26496610]; HUNK (IntAct) [PMID 35914814]; INSYN1 (BioGRID) [PMID 33961781]; JCHAIN (BioGRID) [PMID 33961781]; LENG8 (IntAct/BioGRID) [PMID 32296183]; LRRC25 (BioGRID) [PMID 33961781]; LZTS1 (IntAct/BioGRID) [PMID 32296183]; MAPK8 (IntAct/BioGRID) [PMID 26496610].
COG2 interacts with MTUS2 (IntAct/BioGRID) [PMID 25416956, 31515488, 32296183]; NPTN (BioGRID) [PMID 33961781]; NPY2R (IntAct/BioGRID) [PMID 28514442, 33961781]; NTRK1 (BioGRID) [PMID 25921289]; NUP58 (IntAct/BioGRID) [PMID 26496610]; OCIAD1 (BioGRID) [PMID 33961781]; OPRM1 (IntAct/BioGRID) [PMID 28514442, 33961781]; PDP1 (BioGRID) [PMID 35831314]; PIGR (BioGRID) [PMID 33961781]; PLEKHA4 (BioGRID) [PMID 31091453]; PPIA (BioGRID) [PMID 33961781]; PPIB (BioGRID) [PMID 33961781]; PSMA4 (BioGRID) [PMID 35271311]; RAB1B (BioGRID) [PMID 35271311]; RAB7A (BioGRID) [PMID 34432599]; RNASEH2A (IntAct/BioGRID) [PMID 26496610]; RNMT (BioGRID) [PMID 35831314]; SCN2B (IntAct/BioGRID) [PMID 26186194, 28514442, 33961781]; SEMA4C (BioGRID) [PMID 33961781]; SLC16A11 (IntAct) [PMID 28666119]; SLC18A2 (BioGRID) [PMID 33961781]; SLC22A4 (BioGRID) [PMID 33961781]; SPG11 (IntAct); TEKT4 (IntAct/BioGRID) [PMID 26186194, 28514442, 33961781]; TRIM67 (BioGRID) [PMID 36215168].
COG2 interacts with UNC93B1 (IntAct/BioGRID) [PMID 30833792]; VSIG2 (IntAct/BioGRID) [PMID 26186194, 28514442, 33961781]; ZFPL1 (BioGRID) [PMID 34079125]; ZG16B (BioGRID) [PMID 33961781]; ZRANB1 (BioGRID) [PMID 35944360].
COG2 is in a complex with COG1 (IntAct/CORUM) [PMID 11980916, 14681455, 15047703, 16020545, 27066481, 31381138]; COG3 (IntAct/CORUM) [PMID 11980916, 14681455, 15047703, 16020545, 27066481, 31381138]; COG4 (IntAct/CORUM) [PMID 11980916, 14681455, 15047703, 16020545, 27066481, 31381138]; COG5 (IntAct/CORUM) [PMID 11980916, 14681455, 15047703, 16020545, 27066481, 31381138]; COG6 (IntAct/CORUM) [PMID 11980916, 14681455, 15047703, 16020545, 27066481, 31381138]; COG7 (IntAct/CORUM) [PMID 11980916, 14681455, 15047703, 16020545, 27066481, 31381138]; COG8 (IntAct/CORUM) [PMID 11980916, 14681455, 15047703, 16020545, 27066481, 31381138].